positive regulation of invasive growth in response to glucose limitation
Saccharomyces cerevisiae S288C, Gene Ontology annotations

Any process that activates or increases the frequency, rate or extent of invasive growth in response to glucose limitation.

Identifier: GO:2000219
Parent terms: is a positive regulation of growth of unicellular organism as a thread of attached cells; is a regulation of invasive growth in response to glucose limitation
Regulates: positively regulates invasive growth in response to glucose limitation
Aspect: biological process
Evidence codes: IDA direct assay; IGI genetic interaction; IMP mutant phenotype

Genes annotated directly (11):
- FLO8 (pseudo): involved in, IMP PMID:10373537; IMP PMID:10591965; IMP PMID:16568252
- GAL11 (Gal11p): involved in, IMP PMID:18202364
- MSN1 (Msn1p): involved in, IMP PMID:8710886
- MSS11 (Mss11p): involved in, IGI with SGD:S000000911 PMID:15466424; IGI with SFL1 PMID:15466424; IMP PMID:15466424; IMP PMID:16568252; 2 more
- PHO23 (Pho23p): involved in, IMP PMID:18202364
- RME1 (Rme1p): involved in, IDA PMID:14668363
- RXT2 (Rxt2p): involved in, IMP PMID:18202364
- SAP30 (Sap30p): involved in, IMP PMID:18202364
- SNF2 (SWI/SNF catalytic subunit SNF2): involved in, IMP PMID:18202364
- SNF5 (Snf5p): involved in, IMP PMID:18202364
- YTA7 (chromatin segregase YTA7): involved in, IMP PMID:18202364
